Organism: Homo sapiens
Source: SynGO expert annotations, shown on human orthologs

Genes annotated directly (4):
- PLEKHG5 (pleckstrin homology and RhoGEF domain containing G5): (Intact tissue, Cultured neurons, Genetic transformation, Electron Microscopy, Confocal, Wide-field fluorescence, Protein-protein interaction) PMID 29084947
- PRKN (parkin RBR E3 ubiquitin protein ligase): (Intact tissue, Non-neuronal tissue, RNAi / shRNA, Over-expression, Western blot, IP + WB/MSMS, Voltammetry assay) PMID 29311685
- RAB26 (RAB26, member RAS oncogene family): (Cultured neurons, Over-expression, Antibody, Confocal, Wide-field fluorescence, Protein-protein interaction) PMID 29084947
- USP5 (ubiquitin specific peptidase 5): (Cultured neurons, Genetic transformation, Antagonist / agonist, Western blot, IP + WB/MSMS, Whole-cell patch clamp) PMID 25189210

Synaptic term: regulation protein catabolic process at presynapse
Identifier: GO:0140251
Parent terms: under protein catabolic process at presynapse
